Organism: Mus musculus
Source: Gene Ontology annotations
Aspect: molecular function
Evidence codes: IDA direct assay; IEA electronic annotation; ISO sequence orthology; ISS sequence or structural similarity

Genes annotated directly (7):
- Slc28a1 (solute carrier family 28 (sodium-coupled nucleoside transporter), member 1): enables, IEA; ISO
- Slc28a2 (solute carrier family 28 (sodium-coupled nucleoside transporter), member 2): enables, ISO
- Slc28a2b (solute carrier family 28 member 2b): enables, ISO
- Slc28a3 (solute carrier family 28 (sodium-coupled nucleoside transporter), member 3): enables, IEA; ISO
- Slc29a1 (solute carrier family 29 (nucleoside transporters), member 1): enables, IDA PMID:11085929; ISS; ISO; IEA
- Slc29a2 (solute carrier family 29 (nucleoside transporters), member 2): enables, IDA PMID:11085929; ISS; ISO; IEA
- Slc29a3 (solute carrier family 29 (nucleoside transporters), member 3): enables, ISS; IEA; ISO

GO term: uridine transmembrane transporter activity
Enables the transfer of uridine, uracil riboside, from one side of a membrane to the other.
Identifier: GO:0015213
Parent terms: is a pyrimidine nucleoside transmembrane transporter activity
